Edinger-Westphal nucleus, right
Homo sapiens, Harmonizome dataset Allen Brain Atlas Adult Human Brain Tissue Gene Expression Profiles

Set type: tissue
Association: gene-tissue associations by differential expression of gene across tissues
Measurement: gene expression by microarray

High expression (1643):
VGF IGKV1D-8 SSUH2 MXD3 BCAP31 DEFB128 IRX4 GNRH2 ZNF341 UCN XKRX CREB3L1 LOC100132249 PRKAR1A RUFY3 MAFK MPO PPY LINC00205 C5orf22 BSCL2 TMEM252 COX6A2 ZNF746 SLC17A9
C3AR1 GPR132 FKBP7 RPH3AL BCS1L LINC02907 ZNF593 USP27X-DT TUBA3D UGGT1 TOX3 ACOX1 THBD ARHGAP27P1 IGSF9 PLAC8 C12orf56 FGFBP1 PRAF2 ALOX15 VARS1 LINC00261 GUCY1B1 TRIM29 LGALS4
WBP11P1 PYY2 MAP1LC3C CEACAM21 INTS5 B3GNT4 ABCG8 NAALADL2 GMNC MRPL11 LINC01278 HABP4 KCTD20 IFITM5 LOC100131582 TFF3 CRLF2 CHST13 GBA1 ZDHHC24 CMIP KRT15 ZSWIM4 NATD1 VPS9D1
SLC18A1 OR6W1P DCANP1 ERICH5 PAFAH2 LRRC41 GLB1 BEX1 TEX56P NGB LOC648987 FLJ45482 DRD5 ABI3 FUT3 SYT4 DEFB104A LINC01233 MAFF UMAD1 PTRH1 ST14 PODXL2 PEG10 HMHB1
OR3A1 ZDHHC1 BTN2A3P SPSB4 PRR5 HOXD8 FST FCRL5 DNAJA4 GPR78 CBARP CCL18 RAB42 GIPR LRRC8E GPR150 CILP2 RGS13 ARVP6125 MUC1 ISX FITM1 CAMP GJD3 GABRG2
CAGE1 NFAM1 GGT3P PDE6H NCCRP1 TAAR5 MPZ ALDOA PANX1 CES1 HAR1A MYRF-AS1 ADAMTSL4-AS1 TOP1MT KRTAP19-5 ZSCAN1 PPBPP1 UBE2DNL MBOAT7 KRT7 NPW DLK1 GCM1 PRM2 INTS1
CDK5R2 SPATA2L SMTNL1 CCDC66 ALOX15B RASSF10 ZNF703 C20orf141 TACR2 SAA1 ADARB2-AS1 KRTAP2-1 GPR12 ACSM2A CD320 RFNG PATE3 DPEP3 ADAM6 TXLNG CCDC70 BEST2 CNTROB POLR1A PRF1
CSH1 FOXE1 FBXO10 UCA1 POM121L12 NFATC4 SNX20 DSTN GTPBP3 SCN11A BTNL2 BPIFB2 THOC6 HCN3 HOXB7 LINC01002 LTBP2 EBP GNAS ASIC3 LOC145837 DMRTA1 TFR2 EVX1 INO80B
LOC100128364 CETP C21orf58 RIPPLY1 LHFPL5 CEACAM19 OR11H12 CARTPT PCDHGA7 LOC441228 NOBOX MUC2 PAX9 DENND4B ENGASE DUSP13B GDPD4 SPRY4 DKK4 NEUROG3 SPMIP9 TNFSF14 KRT78 CFC1 GPHA2
SARDH CCDC87 SDK2 EMC7 LOC401127 PHLDA1 GJB3 NKG7 NMRAL1 GNAZ LOC439951 WASH7P GPBAR1 MIB2 CD3G GAST ADAM7 RXFP3 DUSP8P1 PLEKHA3 PROKR1 LOC646050 RBAKDN IDO1 LOC645166
PCSK1 CATSPER4 SCG2 GPR156 LRFN1 NOTUM NPC1L1 SLC25A39 RAB2B GSTCD CDRT4 ATOSB ZNF580 FLJ42393 ASB10 VPS4B LGALS3BP CABP4 CSF2RB TTLL8 FAM174B KRTAP26-1 XRCC3 LOC148709 PLK3
CCDC187 KDELR1 KIF12 LYPD3 KRTAP2-4 HOXB-AS3 BSND B3GNT3 SPEF1 BTBD18 ERCC2 CABP2 LINC00315 MEFV TRIOBP PIGP BICC1 FLYWCH2 GFPT1 PXDN CDYL2 CT47A11 ANAPC13 TCF23 NTN3
CUBN LRRC45 DHRS2 OR2A14 AADACL3 PRPF4 C2CD4A ATP4B RPUSD1 SLC52A3 CDK3 PERM1 PGK2 GP1BA KMT2D FLJ45248 GATA6 PNPLA3 OPRK1 ATF5 HAAO KCNIP1 DND1 FCN3 INKA1
FGGY TPM3P9 PTPN22 YDJC DEFB130A TLX1 KCNE1 MRGPRX4 HRCT1 SUPT20HL1 KRTAP22-1 CMKLR2 RRM2 LRRC15 SPATA31J1 ACTC1 OR7A10 PLA2G10 TPO LINC00608 KRTAP4-1 GDF11 ZNF367 NEIL2 MEIOB
PAK2 GCNT2 ZNF707 RLIMP3 MAP1S TMEM175 KRTAP19-4 ZNF648 WDR93 XCR1 P2RY4 PGAP4 CIB3 OR5V1 POR FAM3A NDUFB1 TMPRSS6 C2CD4B IL17REL CNR2 CD274 CD47 NPAP1 TMEM95
MYDGF EDA DNAAF9 AMBN ACKR4 SIRPD SCRT2 IRF2BPL APEX2 SOBP FLJ13224 IFNL2 KCNJ4 FAM174C KCNK13 C16orf82 CYP4A11 LPO RLIM RHBDD3 FAM47C FAM186B GUCA2A RAB18 PCNP
TAAR8 LMF1 KLHL36 GGT8P SLC14A2 NPNT RETNLB BNIP3 FGL1 SLAMF7 IFNL3 TRIM35 SPATA32 SPANXB1 ASTL TM6SF2 PDIA5 GZMM TFF1 ARMC5 PPM1N PRRX2 PLA2G12B SH3BGR OR52W1
APOA1 TRIP13 NIPA2 POFUT2 RTN3 LINC00304 NYX ACOT11 HORMAD1 PNPO RRAS2 SIL1 CDH20 HIGD1A ATP13A5 PRMT2 OR2A2 CRH PNPLA5 SSTR3 TFDP2 CHRNB2 SLC22A7 CATSPERE PDLIM7
PEX3 KLF14 C10orf53 ANKRD40CL ZNF610 ARSL R3HDML TNNT3 ERAS CRYBB3 LGALS14 FBN3 ATP7B KLK14 KRTAP4-12 FERD3L KRT85 LILRP2 RIPPLY3 LOC339352 CXCR1 BHLHE23 CYP4F2 LENEP LGALS9B
NOL6 ZFP41 LOC79160 OR2AT4 KRTAP12-3 KLHDC7A MMGT1 SERPINB10 TMEM52 C6orf15 EVI5L OR2B11 KAAG1 USP30-AS1 WDR38 CXCL6 MON1B FLJ20712 PRICKLE4 CTRB1 BCORL1 OR7C2 BUD13 HYOU1 BLZF1
MRGPRD SP7 SCN9A WDR81 MUC12 EIF5AL1 C3orf22 RUSC1 ICAM4 TEX44 GDF7 CIRBP-AS1 PRR25 KRT9 SPDYA PIGX LOC401480 JAK3 NOC4L ST8SIA2 ZNF383 CXCR5 GPSM3 CYP11B1 HBBP1
LOC100132306 GH2 FOXP4 HELZ2 CSF3R AQP2 OR8U9 OR4D2 LNPK MIR205HG PIK3R5 TSEN34 CKM DYNC1LI1 NLRP6 HSD17B12 SBDSP1 KDELR3 ACKR5 VSIG10L DKFZP434A062 WDTC1 NLRP4 PLXNA3 TNXB
TM2D2 LHX3 GSTA2 EPS8L1 FCAMR GRM2 TSHB MPL ALKBH1 DNAJB7 CLCF1 FAM138F GGNBP1 FAM114A1 EOLA1-DT CLCN6 VMA21 PSKH2 MLPH BLOC1S6 OR10G8 PRKACG SERPINB2 TRIM61 LINC02897
SMARCA2 TRIM49B KISS1R TSACC OR1J4 NPBWR2 SMR3A PAPPA2 BHLHA15 SLC30A9 KRTAP9-8 ZC4H2 C1QL1 PCDHB19P GPR119 SCAF1 DKKL1 PRSS8 PITHD1 PAIP2 KRTAP5-9 MCFD2 TACSTD2 TAC4 AQP7P1
LINC00687 GLA NEUROG1 CYP2W1 MED28 FOXI3 HSPA13 OR4X1 GDNF PAX7 C19orf73 DYTN HUS1 NFIL3 SLC17A4 PPIL4 PPP1R11 PNPLA1 OR52B6 RNPS1P1 LOC340085 NUDT15 TMEM191B KRTAP13-1 CDC50B
ZFPM1 MYO3A GRP KLK2 OR11A1 OR4F3 SWI5 KRTAP5-10 ABCD1 PCYT2 COL22A1 PMEL ADAR UFSP1 OR2T6 GCLM WNT4 PPP4C CREB3 PRM3 KRTAP2-3 FAM90A27P SLC5A12 TPST1 ERVV-1
SHB RAN SRP68 CASZ1 TM2D3 PROP1 GALR3 CYP7A1 FOXN1 CEP83-DT BUD23 ADAM33 CAPNS2 MCOLN3 CLDN16 CAPN12 CCNA1 LINC00957 TAAR2 HBE1 PRSS53 TBC1D27P DLL4 LOC440173 PRR29
BEX3 DKK1 S100A5 OSTCP1 MYH14 SSTR4 NBR2 CREBRF VASN TEAD3 CD200 LOC100287852 TCL6 WDR37 C9orf50 SLAMF9 LOC100129852 RAB20 PRR34 CELA3A CREM PLEKHB2 LOC79999 CCT8L2 PRR23B
FAM219A IAPP ETFB UGT2B17 OR1I1 AJAP1 COLCA1 CD1B HSPA6 CDX1 LOC113230 ERP29 MAFG-AS1 ETNK1 ZNF362 LOC286359 C20orf144 SPEM1 SCGB2A2 ZDHHC4 ZFHX2 EFNB1 DLX4 DMRTA2 RRH
SPINDOC ABCG5 MNX1-AS1 TMX3 CXCR3 OR52N2 CDV3 RND3 CCL22 C12orf60 ARHGAP45 GLIS2 VSIG2 NMBR FBXL19 STARD3NL BMP8B FAM215A HNF1A-AS1 CTSG IL18BP CELF6 BTNL8 CIMIP5 OR2T5
ZDHHC8BP CR2 TAS2R60 LOC100132977 LOC100128416 SLC22A12 KRTCAP2 CLEC12A PHGR1 CRKL DGKQ TMEM214 NPY4R OR9A2 DDAH2 GALNT16 NUDT3 OR2T34 IL1B OR10C1 C11orf42 PHETA2 TMEM37 UGT3A1 SLC25A51P1
UTS2R OR2T33 LAPTM4A EXOC3L1 LCE5A CGB2 VIM AMN SPRR2E OR4K1 GJA10 LOC100128843 CIMAP1C NUCB1 TENT5A ATXN7 OR10H2 GPX2 LOXHD1 CKAP4 PSORS1C2 NDUFS5P2 SHOC2 NR4A1 CASP8
FAM157A POU4F1 C9orf163 CCDC40 ANKRD17 WBP2 ADA2 ASB16 ANKRD50 PRMT2IP MSI1 GPR153 GAS8-AS1 PLSCR3 YIPF2 SSU72P1 SLC22A17 XPR1 MYBL2 PNPLA6 FAM86B3P SDF2L1 ZMIZ1 ACBD4 UGT1A9
TBX5 PRKACA CYP4B1 GPR31 PRR21 TUT1 TMEM47 UTP25 KIR2DL4 OCA2 SRP54 FXYD3 FNDC11 XIAP LOC100418883 SLURP1 CXCL17 CYSLTR1 NPHS2 LOC393078 C19orf48P MLLT1 FBXL9P QRFP CDH2
ACTG1P4 OR4X2 CTRB2 EXOC3L2 ACTL7A NMB REEP4 MOS MMP11 KRT81 GRIPAP1 KCTD10 NXF3 F2RL1 LOXL1 MAPK15 DNAJB9 TLR1 CD164 TMCO2 MEF2D GKN1 OR8H2 ZSWIM8 LYZL6
FCER2 FAABTP NSFL1C LRRC74BNL SLC37A4 ZBTB7C-AS2 GALNT2 C11orf96 HMX3 C19orf25 C1DP3 CDH6 NECAP1 OSR2 ACP3 SIGLEC14 FLJ11292 AGBL2 TMED3 TSPAN10 FGF23 CD24 SLIT2 SLC6A18 ASB16-AS1
GPR148 CSNK1A1L SPINK7 TUBB4B TBCB SLC25A2 FERMT3 GPX5 RPP38-DT NDOR1 TUBBP6 RNF222 GPR152 IPO4 MAPT-AS1 DNAJB1 PLA2G4E TTR RBMS1 IZUMO1R WNK3 HDGFL1 FRMD1 NKX1-2 TIMM10B
KRTAP13-4 CFAP221 FSCN2 DEFB118 ITIH1 MAGEA6 OR10A5 TBATA LRRC28 HCG4B PTPN6 MAJIN ALG1 DOLK HOXB13 OBP2B LOC440292 UNC93B1 PPID CYB5R3 SPATA18 MUSK G0S2 FOXM1 CELA2A
LCE3E NRSN1 BAGE3 WASHC5 OR10W1 WDFY1 WEE1 NAGLU GLMP TNK2 FGF3 ALPG EXOC2 AP3S2 GEM KRTAP4-11 SETSIP SLC25A22 RABGAP1 OASL UBE2NL SNAI1 NCKAP5L TOMM20L CGB1
ELL2 TRIM15 SUN5 MUC6 CALML5 ZNF205 RELA WAS SLAMF1 LYZL1 TMEM208 PCGF2 UCN2 ACHE CIROZ MCUR1 MAP2K7 PRR13P3 YIPF5 NUDT19 NGRN ADRA2B UBE2J1 SNU13 SIGLEC15
APEH URAD DCBLD2 CD27 TRPC2 CLDN7 RAPSN RPA4 SLC46A1 ZKSCAN3 CCT5 DNAH3 IGF2 ZNF804A NAGS ADAM12 RSPH6A PHF1 GAB4 UCP3 AK7 AKR1B10P1 STYXL2 TTLL9 OR4C15
MANEAL C20orf173 MANF RHPN1-AS1 ZACN ERLEC1 RASGRP4 HTATSF1 LRRC61 CDHR2 SARAF NPBWR1 EIF5A CIMIP6 TRPV6 TFF2 POLE2 BCL2L10 MIER2 UBE2L3 GABARAP CDC42EP5 LINC01565 HASPIN GOLGA8J
ADGRD2 PSEN2 REEP1 ATP6V0E2 SEC62 UGT2A1 PHF7 WDR53 MYL6 MEX3D CLCN3 ORMDL3 DLK2 ALPP SLC67A2 GPN1 SPAG4 SLC25A45 B4GALT2 ADIG MUC4 PTGES3 RELT SUSD1 MIOX
CENPE RPE65 SGSM1 LINC00626 JMJD1C-AS1 DPCD KRTAP3-1 ZNF579 ASF1B SLC39A6 EEF1A1P32 ADAMTS14 EHF ZMAT3 PYY FZD8 OLR1 PGRMC2 RTL8C TCP1P3 ADGRD1 TRPV2 ADGRG5 MYADM TEX101
CETN3 CHIA TAF1A TGFBR3 ASB1 CIMAP1B RNF44 GNL2 ZNF843 FANK1 HNF1A HSPB2 MYO15B LILRA6 NKX2-3 LRRC24 CDC42 BORCS8 LINC00574 TTC24 LOC644172 ADAMTSL4 LOC284648 TSPYL2 LRP8
TMEM239 FER1L5 H4C16 DKFZP434F142 B4GALT7 LARP4 TMEM147 CDCA3 LY9 RCCD1 DDX3Y BEST4 ST13P2 POPDC1 ASB4 CASP16P CAVIN2 TXNDC12 FGD2 LOC100133211 LOC643438 PNKP CALCA ACE OR2Z1
TOX4 ZNF735 ZNF33B LCE1E WDR35 NCR1 CDK15 KNCN VRK3 CIMIP2A OR2A1 CYP4F8 LBX1 TMEM151B PRR4 GPR142 ANKRD33 HGSNAT CDS2 SLC7A6 TMPRSS12 TNNI1 VPREB3 GPR25 TH
LOC646513 NOP56P2 LAMA1 ZNF252P-AS1 PNPLA7 PEG3 LOC100294391 ALKBH5 DEUP1 CCL21 ATP6V0B CCT6A2P OR10P1 CBFB SAXO2 TNFRSF8 LCE1A XK OR1S1 DUOXA1 IGFBP1 OR1K1 FBXL14 KRT24 MYOD1
PNP GSTP1 LINC00475 PADI4 CASKIN1 PTGER1 UNC13D HSP90B1 PSMB2 TRIM64EP GPC6 ADORA3 FAM163A CFAP107 NKX2-5 GPALPP1 PLD6 CDKN1A TRIM42 PCDH9 NCF4 SLC50A1 CIMAP3 MAMSTR SKP1
STARD7-AS1 SOFU1 ST6GALNAC2 CCNQ PPY2P BARX1 CASS4 OGFOD1 FUNDC2 CCIN CTSD MALL TMEM222 TMEM277P SH3BP4 KRT4 FSTL3 EPHA5-AS1 SBF1P1 FOXR1 FARSB PFN1P2 SH2B2 TMEM9 GGPS1
SPRR3 TBCA HM13 DPH3 VDR FBXO43 ABCB6 MOGAT3 AGXT URB2 SERHL2 CPS1-IT1 LCK ULBP1 ONECUT1 LRRC2 ASCL5 MLNR PPAT TRUB1 SMARCA5 UMOD CLPTM1L CIMAP2 KRTAP10-12
BCKDHA PRSS58 TMEM213 HS3ST3A1 DERL3 APOBEC3B TMEM86B PDK4 SLC36A4 NHSL2 MGC34800 TPT1P8 LOC100129455 SEMG2 SYNGR3 LCN1 KIF20A LMF2 SSX5 AURKB SPANXA2-OT1 CD3D PIF1 LOC100286895 KIF26A
TMEM17 KRTAP12-4 CALHM3 TBXT LY6G5C CELSR3 DDX18 TMPRSS2 AKR7A3 LOC388692 INHBC ZNF280B RNASE2CP HEYL CEACAM20 TINAG SMURF1 KLHL33 PRR13 FGF7P3 SLC35D2 APCDD1L LHX8 IFT74 MYPOP
OR4K2 KCND1 PSMD2 SEC61A2 TNIP2 CPEB1 MARF1 GPC5 ABCA4 DEFB135 KIAA1958 GABRR3 AAK1 GPR179 NCF1C AMIGO3 CD7 ATP5PDP3 MYCNOS TARM1 PIK3R6 ARL1 TSPY1 ADGRF2P PRLHR
ACER1 SNX33 KRTAP10-9 VCY CRNN SUMO3 CFAP65 NCF1 GBP4 MRPL13 OAS1 SYAP1 INS RCC1 PTCD2 SIGLEC17P TBC1D22A NAGK KRT38 RPL13AP17 PIP NPY6RP PMPCB PARP3 SLC39A12-AS1
PABPC5 ACTR10 BTNL10P GOLGA2P5 AP1M1 ATP1B4 TBX15 DUSP1 SELENOM TBC1D10B LEFTY2 POTEI PAQR7 SLC6A3 DYNLT3 CIMAP1A SLC34A3 DDX10 RAI2 TMEM33 MPZL1 KLK9 PRR3 OR13H1 KCNQ4
LRTOMT LOC124685 ADAMTSL5 ARFGAP2 CH25H TMPRSS3 ELAVL2 AANAT NIT1 SHANK2-AS3 GBE1 GRIN2D LOC344967 FUOM OR2M7 RHBDD2 PGAM1P5 ALDH18A1 OCIAD2 IFT140 MARCHF9 PRSS57 RUNX3 GSX1 ALG12
IYD TMEM72 NR5A2 PFKL ARHGDIA MAEA SPOCK2 SLC7A4 TUBB7P LGI2 KRTAP9-4 MAGEA10 IKZF5 HARS1 FLJ16124 FAM238B SLC22A25 LRRC72 ITGAD CFAP119 CFAP20DC KRT3 CYB561 LIN52 HSP90AB1
CALCB NGF DNAJB13 PTCD3 CCT6A OR7E91P ZPR1 TSPAN19 PRB3 S1PR2 ZNRF4 SYTL5 CIB2 CDC25A ZNF366 KRT6C MYL11 LMNTD2 AKR1B10 SLC25A53 NCSTN OR6N2 SRP9 HCG22 MINAR2
IRX1 LOC401777 PI4K2A PTGER4P2-CDK2AP2P2 ZNHIT2 A2ML1 APOL4 RAB1A SLC39A9 HCN4 CRB3 DPT LINC00923 LOC389199 ZNF808 TMEM87B GH1 SCGB3A2 FAM86B1 ZNF569 GOLGA2P11 SLC5A10 SFXN1 GPR139 CPA5
IFI35 NXNL1 PRORP GYPC PACSIN2 H1-7 IGSF10 C2CD4C SLC23A3 BEND3P3 RTCB IFT54 EPM2A PAFAH1B2 CABP5 PROKR2 NIBAN2 GJB5 REEP5 CCDC78 DIABLO CACUL1 DNALI1 ALKAL1 UGT2B10
CEP41 BRD3OS MACC1 PLA2G1B TSPAN11 LOC728673 PCYOX1L MGC16025 OR2M1P CLDN14 ARID1B POLR2L CITED2 SMAGP SNRPD2 CHPF MMUT AIDA FAM20A SLC13A4 TGFBR1 ONECUT3 CPTP PIGC DCAF4L2
HPSE FOS MUL1 CCR7 KIF18B KLK4 HSPB9 SFTPD TMEM207 LHX1 ZNF431 LOC729173 HSPA1B TANGO2 ABHD16B LPCAT1 RDH14 LOC389842 TDRP KCNK7 SLC26A11 IGFN1 KRTAP1-3 CDC50A WDR5
UQCC3 CYB5R1 CENPL APCS C11orf21 C11ORF48 TEX13B CNGA1 RALYL GPR83 MRPL20 DMRTC1 TCF25 NME3 USP17L25 OR52E8 EVPLL FAM9B GCAT YPEL4 TZMP1 SRPRA VWA5B2 INHBE GNAI1
NAP1L5 LOC388849 PDHX CALY SLC5A3 OARD1 SOX30 SRSF2 CACNA1H EFCAB12 IER3 UBE2F NOL3 ENTPD2 G3BP2 CHST12 P2RY13 GRN PEX26 DUSP15 OR52R1 EIF1AY CACNG4 GSC2 AQP8
VSIR FCGR2B NTMT2 RABAC1 DNAH17 OR5L2 APOA4 TEDAR SOX3 GHRHR LPAR5 HSF2 RAVER1 CD300LD-AS1 RAB5A ASTN2 CHCHD2P6 LOC344382
